# mir17

Organism: Homo sapiens
Source: Harmonizome dataset GeneRIF Biological Term Annotations
Set type: biological term
Association: gene-biological term associations from literature-supported statements describing functions of genes
Measurement: association by literature curation

microRNA 17. microRNAs (miRNAs) are short (20-24 nt) non-coding RNAs that are involved in post-transcriptional regulation of gene expression in multicellular organisms by affecting both the stability and translation of mRNAs. miRNAs are transcribed by RNA polymerase II as part of capped and polyadenylated primary transcripts (pri-miRNAs) that can be either protein-coding or non-coding. The primary transcript is cleaved by the Drosha ribonuclease III enzyme to produce an approximately 70-nt stem-loop precursor miRNA (pre-miRNA), which is further cleaved by the cytoplasmic Dicer ribonuclease to generate the mature miRNA and antisense miRNA star (miRNA*) products. The mature miRNA is incorporated into a RNA-induced silencing complex (RISC), which recognizes target mRNAs through imperfect base pairing with the miRNA and most commonly results in translational inhibition or destabilization of the target mRNA. The RefSeq represents the predicted microRNA stem-loop. [provided by RefSeq, Sep 2009] (NCBI Entrez Gene Database, 406952)

Genes (35):
ADAR, AKT1, CD46, CDKN1A, CYBB, E2F1, EPAS1, ESR2, HIF1A, KAT2A, MDM2, MIR106A, MIR106B, MIR17, MIR17HG, MIR192, MIR20A, MIR20B, MIR21, MIR221, MIR222, MIR223, MIR29C, MIR432, MYC,
NOX4, NPAS3, PTEN, PTP4A3, RND3, SMURF1, STAT3, TBC1D2, TCF3, TP63
